Gene list: large ribosomal subunit (GO:0015934)
Species: Caenorhabditis elegans
Database: WormEnrichr library GO Cellular Component 2018
Set type: genes annotated to a Gene Ontology cellular component

Genes (54):
gldi-11 mrpl-1 mrpl-10 mrpl-17 rpl-10a rpl-10L rpl-11.1 rpl-11.2 rpl-12 rpl-13 rpl-13A rpl-14 rpl-15 rpl-17 rpl-18 rpl-18A rpl-19 rpl-21 rpl-22 rpl-23 rpl-23A.1 rpl-23A.2 rpl-24 rpl-26 rpl-27
rpl-27A rpl-28 rpl-29 rpl-3 rpl-30 rpl-31 rpl-32 rpl-34 rpl-35 rpl-35A rpl-36 rpl-36A rpl-37.1 rpl-37.2 rpl-38 rpl-39 rpl-4 rpl-5 rpl-6 rpl-7 rpl-7A rpl-8 rpl-9 rplp-0 rplp-1
rsl-24D1 snu-13 Y48A6B.3 znf-622
